Organism: Homo sapiens
Source: Probes & Drugs

Targets (4):
- HPGD (15-hydroxyprostaglandin dehydrogenase): biochemical pActivity 5.1
- ALDH1A1 (aldehyde dehydrogenase 1 family member A1): biochemical pActivity 4.8
- LMNA (lamin A/C): biochemical pActivity 8.66
- RORC (RAR related orphan receptor C): biochemical pActivity 7.1

Compound: WAY-626306
